Organism: Homo sapiens
Source: Enrichr library GO Cellular Component 2026
Set type: genes annotated to a Gene Ontology cellular component
Resource: http://www.geneontology.org/

Genes (74):
ATG9A, RAB24, ATP6V1A, PRKD1, SEC22B, CHMP2A, WDR59, STX4, SLC36A4, WIPI1, MAP1LC3B2, VAMP7, ATP6V0A1, ATP6V1B1, CHMP3, SNAP47, SLC36A3, STX17, MAP1LC3A, SH3GLB1, MAP1LC3C, CHMP2B, CHMP7, ATP6AP2, TEX264,
CHMP1A, SLC36A2, WIPI2, ULK1, UVRAG, ATP6V0A2, ATP6V1E1, VPS4A, ATG4B, CHMP4B, VAMP8, ABCB6, SLC36A1, IRGM, GABARAPL2, GABARAP, HAVCR1, CHMP6, CHMP4A, CHMP5, VMA12, TECPR1, ATG12, SNAP29, CHMP4C,
JMY, RAB2A, ATP6V1E2, VPS41, ENTPD4, ATP6V0A4, NPRL2, RUBCNL, YKT6, RAB30, CHMP1B, ATG16L1, LAMP2, VMA22, MAP1LC3B, GABARAPL1, WDFY3, WDR24, VMP1, ATP6V0D2, ATP6V0D1, TCIRG1, WDR81, ATP6V1F

Gene list: Vacuolar Membrane (GO:0005774)
